P-body assembly
Danio rerio, Gene Ontology annotations

The aggregation, arrangement and bonding together of proteins and RNA molecules to form a cytoplasmic mRNA processing body.

Identifier: GO:0033962
Synonyms: cytoplasmic mRNA processing body assembly; P body assembly
Parent terms: is a membraneless organelle assembly
Aspect: biological process
Evidence codes: IBA biological aspect of ancestor; ISS sequence or structural similarity

Genes annotated directly (1):
- patl1 (PAT1 homolog 1, processing body mRNA decay factor): involved in, ISS; IBA

Genes annotated directly: involved in, IBA (6):
- ddx6 (DEAD-box helicase 6)
- lsm14ab (LSM14A mRNA processing body assembly factor b)
- ddx61 (DEAD (Asp-Glu-Ala-Asp) box helicase 61)
- edc3 (enhancer of mRNA decapping 3 homolog (S. cerevisiae))
- patl2 (PAT1 homolog 2)
- lsm14aa (LSM14A mRNA processing body assembly factor a)
